BT483
Homo sapiens, Harmonizome dataset CCLE Cell Line Gene Expression Profiles

Set type: cell line
Association: gene-cell line associations by differential expression of gene across cell lines
Measurement: gene expression by microarray

High expression (518):
SCUBE2, KRT32, SLC24A3, CCDC196, LPAR4, FSIP1, KCTD6, TMEM79, ASH2L, RAB11FIP1, IFT122, TRPS1, LURAP1L, FAM234B, BRD1, GATA3, ERLIN2, NPY1R, WDR26, KDM5B, NAT1, PLEKHF2, ANXA9, PPP1R3D, PRLR,
IL20, DCAF10, CDSN, GRPR, CYP2B7P, NPY5R, P2RX2, GTF2E1, CACNB3, TBC1D9, PLXNB2, CRABP2, PLXNA3, KIAA0232, BRF2, ZNF552, NANOS1, NECTIN4, KCNF1, MESP2, HSPB8, ARID4B, CDH1, KMT2C, CACNA1H,
CRNKL1, ARHGAP39, ZNF217, SETD1B, SLC25A29, ZNF467, HOXC10, COX6C, ZNF605, SLC7A13, PPP2R2C, CERS2, MGP, ETNK2, HOXC4, ST3GAL1, GOLGA3, RTL10, PBX1, CSAD, TRIL, RCOR3, PDCD4, ARHGAP35, KCNK5,
NECAB3, WNK1, CYP4Z2P, CRIP2, UBE3B, MRTFB, MPP2, WWP1, MINDY1, PLEKHA6, HDAC11, ACOX3, TMEM229B, ADNP, UPK1A, HS6ST3, ESRP2, DRC4, RHPN1-AS1, SHISA2, TSPAN9, LOC100506497, EFHD1, SPAG6, H2AJ,
TMED2, ARF6, MC2R, GSE1, RGL2, REEP1, KCTD3, ADIPOQ, LOC400654, RABL3, DIP2B, SOS2, GFRA1, DCPH1, NINJ1, FAM110A, FBXO21, DEGS1, IDH2, ADCY6, ARL8A, CPNE3, BTBD9, GNG13, CREB3L4,
RERG, DZANK1, LARP4B, ESR1, LOC100506354, CLEC3A, ZNRF2, NKAIN1, H4C8, SYCP2, DBNDD1, KNDC1, TMEM132A, NHERF1, H2BC21, BNIPL, SUSD4, BCL9, PEX19, PLIN1, CFAP184, FRS2, NVL, PAQR6, AP1G1,
PIP, SPDEF, ABCC13, DHTKD1, RAB18, RIIAD1, SUDS3, MAP3K1, PLPBP, YTHDF3, NDUFB4, ARFGEF1, MCF2L, LRBA, ZBTB22, TADA2B, MCCC2, CLSTN3, PGLYRP2, RUNDC1, CSRNP2, IRX5, IL19, PHF20, RARA,
CELSR2, FOXI1, TFAP2C, KLHL12, BAG5, PNCK, HHAT, GGPS1, MAPKAPK2, PEX11A, GRINA, SPOPL, ARF1, TCL6, APMAP, ARFIP1, TFF1, PPIL2, ATP8A2, KRT37, CCDC125, TAF9B, THSD4, CA12, CLDN3,
SNED1, SCYL2, SEMA3C, ANKRD30A, EFNA3, NME5, HOXC11, POGK, PI4KA, GREB1, LOC400794, FAM174A, LOC100130992, IFITM10, PPM1J, HID1, UBR5, SLC35D4, ELF5, PARD6B, PWWP3B, FBXO28, TNRC18, CA5B, HPX,
ZMYND11, ERMP1, KLHDC10, SIDT1, S1PR3, KDM7A, SEC16A, AP1AR, SUOX, RUSC1, DEGS2, ZBTB41, TTC39A, GALNT6, ATP1A4, CAMK2B, TOB1, CACNG4, RAB5B, BHLHE40, AMZ1, DNAJC1, CMYA5, PIP4K2C, REEP5,
PTK2, CACNA1D, GLO1, GATA5, DALRD3, EPN3, SEMA3F, HOXD8, DLX3, RAB25, ZNF717, STXBP5L, ERBB3, ATP6AP1, RAB3D, PAK4, METRN, AK8, ZBTB46, ZMYND10, C5AR2, TFF3, MUC1, IGFBP5, LMTK3,
TAOK1, PTPRA, IQCE, GID8, TRIM3, ZBED4, CYP4F22, ZBTB6, DSCAM-AS1, UBE2W, MTA1, NEMF, CHFR, NPDC1, RALGAPB, BLTP2, DUSP16, C2CD2, IRGQ, KTN1, FCSK, GP2, SNX27, SPPL3, DAAM1,
RIBC1, YY1, LINC00307, HOXC9, ULK1, SRARP, KIF3B, CALML5, ZNF664, SLC39A6, KIFC2, SRSF9, SNAP29, LAMP1, VPS37C, MIER3, MYRFL, ALDH9A1, MUC5B, IARS2, POLR3F, MRFAP1L1, ABAT, TMCO1, SLC19A2,
POGZ, STAU2, CYP4Z1, PEX11B, ACBD3, PDPK1, ASH1L, TFAP2A, ENTPD2, TRAPPC9, SPTSSB, RGS11, TGFB3, COMMD7, KIAA1217, RMND1, GSK3B, MAPT, PLIN5, OSCP1, RABEP1, ELMO2, TCTN1, NFIA, H3C4,
COMT, CSNK2A1, CCDC87, FOXA1, CAPSL, SAYSD1, DNAAF11, SRPK2, SUCO, BRAF, GLI3, KIF3A, CRKL, TSPAN31, CDC42SE1, LOC389332, VIRMA, XBP1, H2AC8, PYDC1, KISS1R, PGGT1B, CACFD1, ZNF140, RHOB,
PCMTD1, ALAD, TSPAN15, SH3GLB2, KIAA0513, OTOR, STARD10, NBEAL2, DLG3, FAM66C, SELENOO, ATP6V1G1, IGF1R, COQ5, COMMD10, IL1R1, DKFZP586I1420, GUK1, TRAF5, ARHGEF26, ZC3H11A, RAB3GAP2, DDR1, DOP1B, RAB36,
VPS37D, DSTN, AP4M1, TTC36, NF1, TSTD1, PPP2R5A, MOCS3, ZNF615, BRWD1, SPATA46, LGI1, R3HDM2, LAPTM4B, TINCR, CYB5R1, COX6A2, EMP2, SCGB2A2, SOX13, LTAP1, PTPRF, MARK2, ARFGEF2, CLDN4,
REST, MPV17L, COMMD3, ZKSCAN1, EIF4EBP1, PALS1, LAMTOR2, TBX20, SPIN1, TMBIM6, FBRSL1, TMEM25, ATP6V1H, BAIAP3, ACADSB, SERPINA5, MS4A5, MOBP, ZNF84, YTHDF1, LRIF1, ASB8, THRSP, SOAT2, ATP6V0E2,
ABCA2, PTPRT, SPMIP5, H2BC8, SAMD12, TRIM11, AFF3, LMF1, GOLGA7, SLC20A2, TCTN2, LGALS8, SELENBP1, LZTR1, F7, JKAMP, TSPYL5, ABHD11, CBR3-AS1, ATF6, GPBP1, GRHL1, WASHC5, HOXC6, PRPF40B,
FBP1, PP14571, TPM3, CST9L, ZNF385C, EXOC8, C1orf56, PGLYRP3, KLHDC9, SLC26A11, CAMP, ZMYM2, LAMTOR5, PRSS8, STK35, KIAA0040, ARID4A, NCOA2, PACS2, ZMAT4, RYR1, CD9, OR1J2, LOC692247, ZNF649,
GNAS, MPP3, YWHAZ, UHMK1, EAPP, PLCD4, RTN1, RALGPS2, BCR, SPIDR, MIA3, ATG2B, DNAL4, SIX1, SERTAD4, OGA, SLC25A16, SPATA18

Low expression (326):
MRPL18, PRKAA1, UFD1, EIF3G, EIF2B2, NDUFAF7, CCDC150, MTRES1, TRMU, WDCP, PPP3CA-DT, APBA3, ORC3, RAB27A, NPY2R, THOC5, GON7, SLC9A6, DGUOK, DUS3L, ATP1B3, MTHFD1L, RPS6KA3, PEX3, MED10,
LOC100289361, SAAL1, NUDCD2, DLST, KLHL2, ENO3, ACYP1, BAG2, LOC100506851, MIMS1, LOC100506548, SHD, MAP2K1, HSCB, DDT, RPF2, RAG1, RAD23A, SCN9A, HSD17B11, PCDHB18P, KXD1, MRPL4, TYK2, SPATA24,
COPS3, FAM32A, CCDC28A, CENPW, ROBO3, TIMM44, ENO1, MTO1, CTDNEP1, TCP1, IFI27L1, SF3B5, WDR83, RBM46, GADD45GIP1, TRMT1, SLC22A6, NUP88, OR1F2P, SOD2, FYRD1, CBX3P2, UBE3D, SAFB2, FAHD2A,
METTL16, KLHL7, FUT2BP, ECSIT, SF3A3, SNW1, ATAD3B, ZNF593, GALK2, ATP11B, NOC3L, SMAD5-AS1, LINC01554, PSMB1, ORMDL1, AGPS, CRYBA2, LOC100507547, PINX1, LOC284950, SART1, NR2F1, RPL36, TRIM61, RNF145,
NDC80, EFHB, PHF5A, WRAP53, NDUFS8, MRPL40, IFNG, NUP42, FTSJ1, ISCA2, SIVA1, PDSS2, PDCD2, PES1, CARMIL2, RNASEH1, CLASRP, LOC100505978, MTIF2, LOC100507600, EIF3M, CRIPT, TRMT11, CSDC2, PDE1A,
NABP1, KHNYN, ITGB1BP1, GADD45A, CREB3L3, USE1, EIF3L, TBPL1, AMD1, CCDC82, IGLON5, TYMS, RSPO1, ATP5MJ, CABP1, PTTG2, AHSA1, QSOX2, HMGN4, NOL12, RPS27A, DNAJC8, KEAP1, C16orf95, MRPS6,
ACE2, NFU1, IFI27L2, LYAR, ESS2, WRN, SNHG1, SNHG12, DRG1, NDUFAF4, RPS19BP1, ELP3, RALBP1, C9orf85, POLR3G, LMOD2, MCM5, NCOA7, COA4, JOSD1, H4C7, KATNA1, TP53I3, LOC100130452, RNF126,
UBL7, ATP5F1D, ADSL, HSD17B12, CCDC27, DDX49, MTFR2, INTS10, NEFH, ATG4C, MED8, CCNC, FBXL4, LOC100506331, NCLN, MDH1, SF3A2, COL28A1, CTNNAL1, UBE2J2, MAPK4, CASP9, GNL1, CEP192, GSTZ1,
ANAPC15, EEF1A1, ADPRM, SZT2, OSTM1-AS1, FBXL12, MCFD2, SLIRP, PENK, JRKL, CPSF3, GNG8, LYG1, SNORA61, CACTIN, GTPBP8, FBXO7, C1orf174, DNAJB4, AURKAIP1, HINT1, DONSON, COQ3, ITGB3BP, HDGFL2,
BCL2L13, SNRPA, MFHAS1, FCF1, AMPD2, ELP5, CPOX, CYB5R4, TTC33, DERL2, SAMM50, ATG5, ARRDC1-AS1, C15orf40, MARCHF4, YJU2B, PPAN, UBA5, NDUFA6, RNF126P1, EYA3, GSTP1, POLR3D, BCORL1, MRPL34,
CCL24, PI4K2A, IQCF2, ADI1, ODC1, MTMR9LP, PIF1, FAM76A, TLX2, LTV1, DARS1, TNFAIP8, TMEM123, MRPL21, ARHGAP11A, HDDC2, CEP76, ATAD3A, PSMG2, TTK, TMEM126A, GID4, IFT25, LINC00619, TFIP11,
RTCB, INTS11, B3GALT2, THG1L, DEPDC1, SLC67A2, MTFP1, ZDHHC4, PRDM8, CDC20, PGAP1, CCDC18, SF3A1, ICMT, NHEJ1, ASF1B, RPA2, TIMM13, BTG3, RPS3, CLPP, RPL10L, RXYLT1, HAUS8, PISD,
CCL20, MAK16, U2AF1, SELE, GNL2, MALSU1, CCNB1IP1, GPN2, MMP10, SLC16A1, ELAC2, TXNDC12, TMED5, PSMD14, TMEM242, ORC1, EIF3D, MIB2, YARS1, AUP1, EIPR1, DNMBP, TIMM29, NEMP2, RPL14,
KCND3
